Disease: primary spontaneous pneumothorax
Species: Rattus norvegicus
Database: Alliance of Genome Resources disease annotations
Description: A pneumothorax that is characterized by an abnormal accumulation of air in the space between the lungs and the chest cavity that can result in the partial or complete collapse of a lung.
Identifier: DOID:0080218
Synonyms: familial spontaneous pneumothorax
Parent terms: is a pneumothorax
Evidence codes: IEA electronic annotation

Associated genes (2):
- Lbp (lipopolysaccharide binding protein): marker via orthology, IEA based on LBP (Hsa)
- Flcn (folliculin): implicated via orthology, IEA based on FLCN (Hsa)
